Organism: Homo sapiens
Source: Enrichr library GlyGen Glycosylated Proteins 2022
Set type: proteins carrying a glycan
Resource: https://www.glygen.org/

Genes (30):
- GPLD1 (glycosylphosphatidylinositol specific phospholipase D1)
- LAMP2 (lysosome associated membrane protein 2)
- CD163 (CD163 molecule)
- ORM1 (orosomucoid 1)
- GLG1 (golgi glycoprotein 1)
- HPX (hemopexin)
- PTGDS (prostaglandin D2 synthase)
- ORM2 (orosomucoid 2)
- PTPRK (protein tyrosine phosphatase receptor type K)
- SLC3A2 (solute carrier family 3 member 2)
- HYOU1 (hypoxia up-regulated 1)
- SERPINA4 (serpin family A member 4)
- HP (haptoglobin)
- UMOD (uromodulin)
- TREML2 (triggering receptor expressed on myeloid cells like 2)
- CLU (clusterin)
- ECM1 (extracellular matrix protein 1)
- BGN (biglycan)
- KRT9 (keratin 9)
- SERPINA3 (serpin family A member 3)
- ATRN (attractin)
- F10 (coagulation factor X)
- APOD (apolipoprotein D)
- C1R (complement C1r)
- DPP4 (dipeptidyl peptidase 4)
- BPNT2 (3'(2'), 5'-bisphosphate nucleotidase 2)
- EGR3 (early growth response 3)
- MET (MET proto-oncogene, receptor tyrosine kinase)
- LUM (lumican)
- PTPRF (protein tyrosine phosphatase receptor type F)

Gene set: G41882MT
